Gene list: Axon Regeneration (GO:0031103)
Species: Homo sapiens
Database: Enrichr library GO Biological Process 2026
Set type: genes annotated to a Gene Ontology biological process
Resource: http://www.geneontology.org/

Genes (9):
APOD, CSPG5, NREP, MAPK8IP3, RTN4RL2, MTR, RTN4RL1, FOLR1, DHFR
